Organism: Escherichia coli K-12
Source: Gene Ontology annotations
Aspect: biological process
Evidence codes: IMP mutant phenotype

Genes annotated directly (1):
- rnt (ribonuclease T): involved in, IMP PMID:9501180

GO term: regulatory ncRNA 3'-end processing
Any process involved in forming the mature 3' end of a regulatory non-coding RNA molecule.
Identifier: GO:0043628
Parent terms: is a RNA 3'-end processing; is a regulatory ncRNA processing
